negative t cell selection
Homo sapiens, Harmonizome dataset GO Biological Process Annotations 2015

The process of elimination of immature T cells which react strongly with self-antigens. (Gene Ontology, GO_0043383)

Link: http://amigo.geneontology.org/amigo/term/GO:0043383
Set type: biological process

Genes (11):
CCR7, CD28, CD3E, CD74, DOCK2, FAS, GLI3, MINK1, SHH, THEMIS, ZAP70
